Organism: Canis lupus familiaris
Source: Gene Ontology annotations
Aspect: biological process
Evidence codes: IEA electronic annotation

Genes annotated directly (2):
- LMNA (lamin A/C): involved in, IEA
- XRCC4 (X-ray repair cross complementing 4): involved in, IEA

GO term: DNA double-strand break attachment to nuclear envelope
A process in which the DNA double-strand breaks are attached to the inner surface of the nuclear envelope proximal to the spindle pole body, or iMTOCs.
Identifier: GO:1990683
Parent terms: is a chromosome attachment to the nuclear envelope
